# positive regulation of cholesterol transport

Organism: Homo sapiens
Source: Gene Ontology annotations
Aspect: biological process
Evidence codes: IDA direct assay; IEA electronic annotation; IMP mutant phenotype

Any process that activates or increases the frequency, rate or extent of the directed movement of cholesterol into, out of or within a cell, or between cells, by means of some agent such as a transporter or pore.

Genes annotated directly (8):
- CETP (cholesteryl ester transfer protein): involved in, IDA PMID:2833496
- LIPG (lipase G, endothelial type): involved in, IDA PMID:19136670
- ABCA12 (ATP binding cassette subfamily A member 12): involved in, IEA
- PPARG (peroxisome proliferator activated receptor gamma): acts upstream of, IDA PMID:17611579
- ABCA13 (ATP binding cassette subfamily A member 13): involved in, IDA PMID:33478937; IEA
- ABCB4 (ATP binding cassette subfamily B member 4): involved in, IDA PMID:17523162; IMP PMID:24045840
- NR1H2 (nuclear receptor subfamily 1 group H member 2): involved in, IDA PMID:16141411
- NR1H3 (nuclear receptor subfamily 1 group H member 3): involved in, IDA PMID:16141411

Further genes annotated to more specific terms (29):
- ABCA3 (ATP binding cassette subfamily A member 3)
- PON1 (paraoxonase 1)
- PTCH1 (patched 1)
- LDLRAP1 (low density lipoprotein receptor adaptor protein 1)
- ABCG4 (ATP binding cassette subfamily G member 4)
- ZDHHC8 (zDHHC palmitoyltransferase 8)
- MPO (myeloperoxidase)
- APOA1 (apolipoprotein A1)
- SCP2 (sterol carrier protein 2)
- ANXA2 (annexin A2)
- RXRA (retinoid X receptor alpha)
- NFKB1 (nuclear factor kappa B subunit 1)
- ABCA8 (ATP binding cassette subfamily A member 8)
- ABCA1 (ATP binding cassette subfamily A member 1)
- CES1 (carboxylesterase 1)
- EEPD1 (endonuclease/exonuclease/phosphatase family domain containing 1)
- ABCA5 (ATP binding cassette subfamily A member 5)
- TREM2 (triggering receptor expressed on myeloid cells 2)
- ABCG1 (ATP binding cassette subfamily G member 1)
- SIRT1 (sirtuin 1)
- PLA2G2A (phospholipase A2 group IIA)
- ABCA7 (ATP binding cassette subfamily A member 7)
- ADIPOQ (adiponectin, C1Q and collagen domain containing)
- GPS2 (G protein pathway suppressor 2)
- APOE (apolipoprotein E)
- PLTP (phospholipid transfer protein)
- LRP1 (LDL receptor related protein 1)
- CAV1 (caveolin 1)
- MIR206 (microRNA 206)

Identifier: GO:0032376
Synonyms: up regulation of cholesterol transport; up-regulation of cholesterol transport; upregulation of cholesterol transport
Parent terms: is a positive regulation of sterol transport; is a regulation of cholesterol transport
Regulates: positively regulates cholesterol transport
Child terms with annotated genes: positive regulation of cholesterol efflux (27); positive regulation of intracellular cholesterol transport (3); positive regulation of reverse cholesterol transport (2); positive regulation of cholesterol import (2)
